DrugBank Drug Targets
Organism: Homo sapiens
Source: Harmonizome
Sets of proteins targeted by drugs by manual literature curation

## TAK-475
Genes: FDFT1, HMGCR

## Encainide
Genes: SCN5A

## Forasartan
Genes: AGTR1

## Rizatriptan
A tryptamine that has formula C15H19N5. (Chemical Entities of Biological Interest Ontology, CHEBI_48273)
Genes: HTR1B, HTR1D, HTR1F, MAOA

## Bromodiphenhydramine
Genes: HRH1, SLC22A6, SLC47A1

## Flibanserin
Genes: DRD4, HTR1A, HTR2A

## Letrozole
A triazole that has formula C17H11N5. (Chemical Entities of Biological Interest Ontology, CHEBI_6413)
Genes: CYP19A1, CYP2A6

## XL999
Genes: FGFR1, FGFR3, FLT3, KDR, PDGFRB, RET

## Etheno-Nadp
Genes: BST1

## Deoxythymidine
Genes: SLC22A1, SLC28A3, TK2

## MMI-175
Genes: BACE1

## Pheniramine
Genes: HRH1

## Romiplostim
Genes: MPL

## Becaplermin
Genes: A2M, PDGFRA, PDGFRB

## Mitiglinide
Genes: ABCC8, PPARG, UGT1A3, UGT2B7

## 16,17-Androstene-3-Ol
Genes: NR1I3

## atamestane-plus-toremifene
Genes: CYP19A1, ESR1

## 2-(5-HYDROXY-NAPHTHALEN-1-YL)-1,3-BENZOOXAZOL-6-OL
Genes: ESR2, NCOA1

## gallium maltolate
Genes: RRM1

## 1S,3AS,8AS-TRIMETHYL-1-OXIDO-1,2,3,3A,8,8A-HEXAHYDROPYRROLO[2,3-B]INDOL-5-YL 2-ETHYLPHENYLCARBAMATE
Genes: ACHE

## 2'-Deoxyadenosine 5'-Triphosphate
Genes: POLB

## Isopropamide
Genes: CHRM3, CHRM4

## CRA_10762
Genes: PRSS1

## Minoxidil
A pyrimidine N-oxide that is pyrimidine-2,4-diamine 3-oxide substituted by a piperidin-1-yl group at position 6. (Chemical Entities of Biological Interest Ontology, CHEBI_6942)
Genes: KCNJ1, PTGS1

## Cefaclor
A cephalosporin bearing chloro and (R)-2-amino-2-phenylacetamido groups at positions 3 and 7, respectively, of the cephem skeleton. (Chemical Entities of Biological Interest Ontology, CHEBI_3478)
Genes: MPO, SLC15A1, SLC15A2

## 4,7-Dioxosebacic Acid
Genes: ALAD

## (3S,5R,7R,8S,9S,10R)-7-(hydroxymethyl)-3-(2-naphthyl)-1,6-dioxa-2-azaspiro[4.5]decane-8,9,10-triol
Genes: PYGM

## Zanamivir
Genes: NEU2

## 6-CYCLOHEXYLMETHYLOXY-2-(4'-HYDROXYANILINO)PURINE
Genes: CCNA2

## D-Gluconhydroximo-1,5-Lactam
Genes: LCT

